GO term: Wnt signaling pathway
Species: Gallus gallus
Database: Gene Ontology annotations
Description: The series of molecular signals initiated by binding of a Wnt protein to a frizzled family receptor on the surface of a target cell and ending with a change in cell state.
Identifier: GO:0016055
Synonyms: frizzled signaling pathway; frizzled signalling pathway; Wg signaling pathway; Wg signalling pathway; Wingless signaling pathway; Wingless signalling pathway
Parent terms: is a cell surface receptor signaling pathway
Child terms with annotated genes: non-canonical Wnt signaling pathway (26); canonical Wnt signaling pathway (56)
Aspect: biological process
Evidence codes: IBA biological aspect of ancestor; IEA electronic annotation; IMP mutant phenotype; ISO sequence orthology; ISS sequence or structural similarity

Genes annotated directly (4):
- FZD4 (frizzled class receptor 4): involved in, IEA; ISO PMID:11044615
- WNT2B (Wnt family member 2B): involved in, IMP PMID:12921742; IEA
- STRN (striatin): involved in, IBA; IEA
- LDB1 (LIM domain binding 1): involved in, ISS

Genes annotated directly: involved in, IEA (52):
- A0A8V0ZRG3
- APC (APC, WNT signaling pathway regulator)
- APC2 (APC2, WNT signaling pathway regulator)
- C12orf43 (C12orf43 homolog)
- CCN3 (cellular communication network factor 3)
- CELSR2 (cadherin EGF LAG seven-pass G-type receptor 2)
- CPE (carboxypeptidase E)
- DIXDC1 (DIX domain containing 1)
- DRAXIN (dorsal inhibitory axon guidance protein)
- DVL1 (dishevelled segment polarity protein 1)
- DVL2 (dishevelled segment polarity protein 2)
- FERMT2 (fermitin family member 2)
- FZD2 (frizzled class receptor 2)
- GPC4 (glypican 4)
- KLHL12 (kelch like family member 12)
- KREMEN1 (kringle containing transmembrane protein 1)
- LEF1 (lymphoid enhancer binding factor 1)
- LOC395991 (crescent)
- LRP5 (LDL receptor related protein 5)
- LRP6 (LDL receptor related protein 6)
- MIR32 (microRNA 32)
- NDP (NDP, norrin cystine knot growth factor)
- NKD1 (naked cuticle homolog 1)
- NXN (nucleoredoxin)
- PKD1 (polycystin 1, transient receptor potential channel interacting)
- PRICKLE1 (prickle planar cell polarity protein 1)
- RNF146 (ring finger protein 146)
- ROR1 (receptor tyrosine kinase like orphan receptor 1)
- SFRP1 (secreted frizzled related protein 1)
- TAX1BP3 (Tax1 binding protein 3)
- TCF7 (transcription factor 7)
- TCF7L1 (transcription factor 7 like 1)
- TCF7L2 (transcription factor 7-like 2 (T-cell specific, HMG-box))
- WLS (wntless Wnt ligand secretion mediator)
- WNT1 (Wnt family member 1)
- WNT10A (Wnt family member 10A)
- WNT11 (Wnt family member 11)
- WNT11B (Wnt family member 11B)
- WNT16 (Wnt family member 16)
- WNT2 (Wnt family member 2)
- WNT3 (Wnt family member 3)
- WNT3A (Wnt family member 3A)
- WNT4 (Wnt family member 4)
- WNT5A (Wnt family member 5A)
- WNT5B (Wnt family member 5B)
- WNT6 (Wnt family member 6)
- WNT7A (Wnt family member 7A)
- WNT7B (Wnt family member 7B)
- WNT8A (Wnt family member 8A)
- WNT8B (Wnt family member 8B)
- WNT9A (Wnt family member 9A)
- WNT9B (Wnt family member 9B)

Complexes and other annotated entities (1):
- Gga-Mir-32_pre stem-loop: involved in, IEA

Further genes annotated to more specific terms (35):
FZD9, AXIN2, SIAH2, FZD5, LOC417741, SIAH1, A0A8V0YHD2, RYK, CAV1, TMEM67, MYOC, ADGRA2, FZD7, VANGL2, FZD10, PYGO2, SFRP5, PYGO1, JUP, FZD6, DISC1, FZD8, BCL9L, RAC1, EDNRB,
GATA3, EP300, FZD3, CTNNB1, FZD1, BCL9, SFRP2, FRZB, RECK, SFRP4
